retina homeostasis
Danio rerio, FishEnrichr library Phenotype GeneRIF Predicted zscore

Set type: genes predicted for the term from their co-expression with genes already linked to it

Genes (58):
dlc, ajuba, rbmx, ndrg1b, lfng, gspt1l, cd2ap, fzd7a, gatd3l, vangl2, akt2, cers2b, rest, opn4.1, rbp3, opn1lw1, rgs2, mcamb, pard6gb, ybx1, prnpa, vsx1, gpr183a, grna, otx2b,
ifi30a, rhol, jam3b, mespaa, sae1, hs3st3l, six3b, mpeg1.1, alcamb, cyp17a1, fzd2, rho, vsx2, dld, krt8, wls, crb1, raf1a, dusp6, tfap2a, ncaph, ism1, sulf1, elovl4b, lyn,
ruvbl2, guca1c, mfng, srgap2, arf1, rad21a, havcr1, elavl1a
